Gene list: solute:proton symporter activity
Species: Homo sapiens
Database: Harmonizome dataset GO Molecular Function Annotations 2015
Description: Catalysis of the transfer of a solute or solutes from one side of a membrane to the other according to the reaction: solute(out) + H+(out) = solute(in) + H+(in). (Gene Ontology, GO_0015295)
Link: http://amigo.geneontology.org/amigo/term/GO:0015295
Set type: molecular function

Genes (17):
SLC11A2, SLC15A1, SLC15A2, SLC17A5, SLC2A10, SLC2A9, SLC32A1, SLC33A1, SLC33A2, SLC35A1, SLC35A2, SLC35A3, SLC35A4, SLC35A5, SLC36A1, SLC36A2, SLC36A3
